Organism: Mus musculus
Source: MSigDB 2026.2.Mm, GO biological process

Members (16):
Lin28a Pkm Eef2 Igf2bp1 Hnrnpu Npm1 Cnbp Csde1 Dhx9 Dhx36 Paip1 Ybx1 Piwil2 Syncrip Hnrnpd Prrc2a

Set: GOBP_POSITIVE_REGULATION_OF_CYTOPLASMIC_TRANSLATION
positive regulation of cytoplasmic translation
Exact source: GO:2000767
